Gene list: RVH421 SKIN
Species: Homo sapiens
Database: Enrichr library Cancer Cell Line Encyclopedia
Set type: genes highly expressed in a cancer cell line relative to other lines
Resource: https://portals.broadinstitute.org/ccle/home

Genes (133):
TF, DACT3, EDNRB, CAPN3, FBXO7, LOC340037, TYRP1, HCCAT5, PLP1, MFSD12, PAX3, COL11A1, UCN2, CD96, PMP2, LINC00327, FAT3, DNAI3, VXN, BAIAP2L2, ANGPTL4, LINC00326, LOC283688, TEX41, CPN1,
LINC00520, FABP7, FLT1, ART3, ZNF441, TMEM272, PLA1A, PPFIA4, SLC18A1, TRIM51, PLXNC1, CHL1-AS2, IGSF11, NELL1, SPATS1, PNLIPRP3, TMEM67, TBC1D7, ARSA, LRRK2, FGFBP2, CD36, TRPM1, LOC150568, RAD9B,
TBC1D16, PCDHB6, MMP8, LINC00518, KDR, PI15, HTR2B, MEGF10, CFAP96, SLC39A12, CNTN6, ZNF280A, ANKS1A, H1-9P, XK, EGFEM1P, CST1, MLANA, XYLB, DIPK1C, SLAMF9, DDIT4L, CERT1, TRIM63, SPON2,
DNAH9, SLC17A6, CADM3, PFKFB4, SPARCL1, SFTPC, TMEM229B, TRIM48, SGCD, CASQ2, ROPN1, LGI3, OR5J2, CEP250, APOBEC3F, SYN3, MITF, PRCD, BEST1, TBX22, CA5B, KCNAB1, LOC100506115, KCNN2, TYR,
DCT, MGAM, CYP7B1, MMP16, PWWP3B, PABPC5, S100B, LOC285000, PNLIP, INPP5F, SHROOM4, BBS5, LOC645591, STK32A, NUP50, HCG4, S100A1, SOX10, DAAM2, THBS2, SLC45A2, ABCB5, RNF175, GAS7, MIMS1,
DYNC2H1, C10orf90, FAM167B, SLC5A9, CYP27A1, LRGUK, CYGB, CUBN
